Organism: Mus musculus
Source: miEAA, GO Annotations indirect mature

microRNAs (77):
mmu-let-7a-5p, mmu-miR-1199-5p, mmu-miR-125b-5p, mmu-miR-127-3p, mmu-miR-129-5p, mmu-miR-132-3p, mmu-miR-136-5p, mmu-miR-137-3p, mmu-miR-138-5p, mmu-miR-142a-3p, mmu-miR-146b-5p, mmu-miR-149-5p, mmu-miR-17-5p, mmu-miR-181a-5p, mmu-miR-1934-5p, mmu-miR-195a-5p, mmu-miR-196a-5p, mmu-miR-199a-5p, mmu-miR-19b-3p, mmu-miR-1b-5p, mmu-miR-200a-3p, mmu-miR-204-5p, mmu-miR-205-5p, mmu-miR-212-3p, mmu-miR-214-3p,
mmu-miR-216a-5p, mmu-miR-216b-5p, mmu-miR-217-5p, mmu-miR-22-3p, mmu-miR-223-3p, mmu-miR-23a-3p, mmu-miR-23b-3p, mmu-miR-26a-5p, mmu-miR-290a-5p, mmu-miR-292a-5p, mmu-miR-297a-5p, mmu-miR-297b-3p, mmu-miR-29b-3p, mmu-miR-301b-3p, mmu-miR-3084-3p, mmu-miR-30e-5p, mmu-miR-324-3p, mmu-miR-329-3p, mmu-miR-33-5p, mmu-miR-335-5p, mmu-miR-344d-3p, mmu-miR-344e-3p, mmu-miR-3473c, mmu-miR-34a-5p, mmu-miR-34b-5p,
mmu-miR-34c-5p, mmu-miR-362-3p, mmu-miR-362-5p, mmu-miR-410-3p, mmu-miR-466a-3p, mmu-miR-466b-3p, mmu-miR-466c-3p, mmu-miR-466d-3p, mmu-miR-466e-3p, mmu-miR-466f-3p, mmu-miR-466l-3p, mmu-miR-466m-3p, mmu-miR-466n-3p, mmu-miR-466o-3p, mmu-miR-466p-3p, mmu-miR-467f, mmu-miR-467g, mmu-miR-468-3p, mmu-miR-669f-3p, mmu-miR-669m-3p, mmu-miR-686, mmu-miR-712-5p, mmu-miR-7a-5p, mmu-miR-7b-5p, mmu-miR-9-5p,
mmu-miR-92a-3p, mmu-miR-99a-5p

microRNA set: heterochromatin formation (GO:0031507)
